Nail dysplasia
Homo sapiens, DisGeNET, all sources

UMLS: C1834405
Class: Congenital Abnormality

Score 0.1 to 0.3 (72):
- ABCA1 (ATP binding cassette subfamily A member 1)
- BMP4 (bone morphogenetic protein 4)
- COL7A1 (collagen type VII alpha 1 chain)
- COL17A1 (collagen type XVII alpha 1 chain)
- DSP (desmoplakin)
- EVC (EvC ciliary complex subunit 1)
- EXT2 (exostosin glycosyltransferase 2)
- GPC4 (glypican 4)
- FLNA (filamin A)
- GJA1 (gap junction protein alpha 1)
- GJB2 (gap junction protein beta 2)
- GPC3 (glypican 3)
- GLI1 (GLI family zinc finger 1)
- GLI3 (GLI family zinc finger 3)
- INSR (insulin receptor)
- ITGA6 (integrin subunit alpha 6)
- ITGB4 (integrin subunit beta 4)
- KIF22 (kinesin family member 22)
- KRT5 (keratin 5)
- KRT14 (keratin 14)
- KRT17 (keratin 17)
- KRT81 (keratin 81)
- KRT83 (keratin 83)
- KRT86 (keratin 86)
- LAMA3 (laminin subunit alpha 3)
- LAMB3 (laminin subunit beta 3)
- LAMC2 (laminin subunit gamma 2)
- LMNA (lamin A/C)
- LRP4 (LDL receptor related protein 4)
- MMP1 (matrix metallopeptidase 1)
- NTRK1 (neurotrophic receptor tyrosine kinase 1)
- PEX7 (peroxisomal biogenesis factor 7)
- PHYH (phytanoyl-CoA 2-hydroxylase)
- PLEC (plectin)
- NECTIN1 (nectin cell adhesion molecule 1)
- SRY (sex determining region Y)
- STIM1 (stromal interaction molecule 1)
- TERT (telomerase reverse transcriptase)
- UBE2A (ubiquitin conjugating enzyme E2 A)
- WNT7A (Wnt family member 7A)
- SMC1A (structural maintenance of chromosomes 1A)
- TRRAP (transformation/transcription domain associated protein)
- IKBKG (inhibitor of nuclear factor kappa B kinase regulatory subunit gamma)
- TP63 (tumor protein p63)
- DPM1 (dolichyl-phosphate mannosyltransferase subunit 1, catalytic)
- PLOD3 (procollagen-lysine,2-oxoglutarate 5-dioxygenase 3)
- ALG3 (ALG3 alpha-1,3- mannosyltransferase)
- ZMPSTE24 (zinc metallopeptidase STE24)
- GJB6 (gap junction protein beta 6)
- EDAR (ectodysplasin A receptor)
- SATB2 (SATB homeobox 2)
- POC1A (POC1 centriolar protein A)
- TINF2 (TERF1 interacting nuclear factor 2)
- SOST (sclerostin)
- ATL1 (atlastin GTPase 1)
- MBTPS2 (membrane bound transcription factor peptidase, site 2)
- DYNC2LI1 (dynein cytoplasmic 2 light intermediate chain 1)
- RIPK4 (receptor interacting serine/threonine kinase 4)
- WRAP53 (WD repeat containing antisense to TP53)
- NOP10 (NOP10 ribonucleoprotein)
- NHP2 (NHP2 ribonucleoprotein)
- TBC1D24 (TBC1 domain family member 24)
- ARID1B (AT-rich interaction domain 1B)
- WDR35 (WD repeat domain 35)
- PORCN (porcupine O-acyltransferase)
- CTC1 (CST telomere replication complex component 1)
- WNT10A (Wnt family member 10A)
- ANTXR1 (ANTXR cell adhesion molecule 1)
- EDARADD (EDAR associated via death domain)
- EVC2 (EvC ciliary complex subunit 2)
- TRPV3 (transient receptor potential cation channel subfamily V member 3)
- KCTD1 (potassium channel tetramerization domain containing 1)

Score below 0.1, mostly text-mined (6):
FZD6, LMX1B, KRT85, MSX1, FZD5, FZD1
